Transcription factor: RBM34 (RNA binding motif protein 34)
Species: Homo sapiens
Database: TransmiR v3, ChIP-seq

Level 1: binding at a predicted promoter (9):
hsa-mir-10396b, hsa-mir-3648-2, hsa-mir-6724-2, hsa-mir-10396a, hsa-mir-3648-1, hsa-mir-6724-1, hsa-mir-6724-3, hsa-mir-10401, hsa-mir-6724-4
